chronic fatigue syndrome
Xenopus tropicalis, Alliance of Genome Resources disease annotations

A syndrome that involves prolonged and severe tiredness or weariness that is unrelated to exertion, is not relieved by rest and for a minimum of six months and is not directly caused by other conditions.

Identifier: DOID:8544
Synonyms: CFS; chronic fatigue and immune dysfunction syndrome; Chronic Fatigue Disorder; chronic fatigue disorders; Chronic Fatigue Fibromyalgia Syndrome; chronic fatigue-fibromyalgia syndromes
Parent terms: is a muscular disease; is a syndrome; is a neuromuscular disease; is a encephalomyelitis; is a viral infectious disease
Evidence codes: IEA electronic annotation

Associated genes (16):
- il16 (interleukin 16): marker via orthology, IEA based on IL16 (Hsa)
- LOC100489487 (perforin-1): marker via orthology, IEA based on PRF1 (Hsa)
- LOC100493140 (perforin-1): marker via orthology, IEA based on PRF1 (Hsa)
- LOC100493300 (perforin-1): marker via orthology, IEA based on PRF1 (Hsa)
- LOC101732506 (perforin-1): marker via orthology, IEA based on PRF1 (Hsa)
- mhc2-daa (major histocompatibility complex, class II, DA alpha): implicated via orthology, IEA based on HLA-DQA1 (Hsa)
- prf1 (perforin 1): marker via orthology, IEA based on PRF1 (Hsa)
- prf1.2 (perforin 1 gene 2): marker via orthology, IEA based on PRF1 (Hsa)
- ren (renin): marker via orthology, IEA based on REN (Hsa)
- serpinf1 (serpin peptidase inhibitor, clade F (alpha-2 antiplasmin, pigment epithelium derived factor), member 1): marker via orthology, IEA based on SERPINF1 (Hsa)
- slc6a4 (solute carrier family 6 (neurotransmitter transporter), member 4): marker via orthology, IEA based on SLC6A4 (Hsa) | implicated via orthology, IEA based on SLC6A4 (Hsa)
- trpc6 (transient receptor potential cation channel, subfamily C, member 6): implicated via orthology, IEA based on TRPC6 (Hsa)
- vegfa (vascular endothelial growth factor A): marker via orthology, IEA based on VEGFA (Hsa)
- vegfb (vascular endothelial growth factor B): marker via orthology, IEA based on VEGFA (Hsa)
- xilr1 (Ig-like receptor 1): implicated via orthology, IEA based on KIR3DS1 (Hsa)
- xilr2 (Ig-like receptor 2): implicated via orthology, IEA based on KIR3DS1 (Hsa)
